Organism: Rattus norvegicus
Source: PathWhiz, Enrichment Map gene sets
Note: members projected from human orthologs

Genes (14):
Bax, Cdkn1a, Cdk2, Gadd45b, Ccne1, E2f1, Cdk4, Ccnd1, Ccnb1, Cdk1, Bcl2, Pcna, Apaf1, Rb1

Pathway: P53 Signaling Pathway
Identifier: PW064774
